Organism: Escherichia coli K-12
Source: Gene Ontology annotations
Aspect: biological process
Evidence codes: IBA biological aspect of ancestor; IDA direct assay; IEA electronic annotation; IMP mutant phenotype; NAS non-traceable author statement

Genes annotated directly (14):
- appB (cytochrome bd-II subunit 2): acts upstream of or within, IMP PMID:19542282; IDA PMID:21987791 | involved in, IBA
- appC (cytochrome bd-II subunit 1): acts upstream of or within, IMP PMID:19542282; IDA PMID:21987791 | involved in, IEA; IBA
- cydA (cytochrome bd-I subunit 1): acts upstream of or within, IDA PMID:2414286; IDA PMID:6321507 | involved in, NAS PMID:23749980; IEA; IBA
- cydB (cytochrome bd-I subunit 2): involved in, NAS PMID:23749980; IDA PMID:2414286; IDA PMID:6321507; IBA
- cydX (cytochrome bd-I accessory subunit CydX): involved in, NAS PMID:23749980
- cyoA (cytochrome bo3 subunit 2): acts upstream of or within, IDA PMID:3013300 | involved in, IDA PMID:11017202
- cyoB (cytochrome bo3 subunit 1): acts upstream of or within, IDA PMID:3013300 | involved in, IDA PMID:11017202
- cyoC (cytochrome bo3 subunit 3): acts upstream of or within, IDA PMID:3013300 | involved in, IDA PMID:11017202; IEA; IBA
- cyoD (cytochrome bo3 subunit 4): acts upstream of or within, IDA PMID:3013300 | involved in, IDA PMID:11017202; IBA
- ndh (NADH:quinone oxidoreductase II): acts upstream of or within, IDA PMID:3122832; IDA PMID:6784762
- sdhA (succinate:quinone oxidoreductase, FAD binding protein): involved in, NAS PMID:12560550
- sdhB (succinate:quinone oxidoreductase,): involved in, NAS PMID:12560550
- sdhC (succinate:quinone oxidoreductase, membrane protein SdhC): involved in, NAS PMID:12560550
- sdhD (succinate:quinone oxidoreductase, membrane protein SdhD): involved in, NAS PMID:12560550

Complexes and other annotated entities (3):
- Cytochrome bo3 ubiquinol oxidase complex: involved in, IDA PMID:11017202
- Cytochrome bd-I ubiquinol oxidase complex: involved in, NAS PMID:23749980
- Respiratory chain complex II: involved in, NAS PMID:12560550

GO term: aerobic electron transport chain
A process in which a series of electron carriers operate together to transfer electrons from donors such as NADH and FADH2 to oxygen to generate a transmembrane electrochemical gradient.
Identifier: GO:0019646
Parent terms: is a aerobic respiration; is a respiratory electron transport chain; part of oxidative phosphorylation
